Organism: Mus musculus
Source: miEAA, miRTarBase mature

microRNAs (2):
- mmu-miR-466q
- mmu-miR-582-5p

microRNA set: Tnfrsf9
